Organism: Saccharomyces cerevisiae S288C
Source: Saccharomyces Genome Database phenotype annotations

Genes whose perturbation gives this phenotype (15):
- HRP1 (Hrp1p): reduction of function, classical genetics PMID:17194212
- SLF1 (Slf1p): overexpression, classical genetics, able to grow at 2.9 mM CuSO4 PMID:8628314
- SOL1 (Sol1p): overexpression, systematic mutation set, abrogates toxicity PMID:27693355
- MRS3 (Fe(2+) transporter): overexpression, classical genetics PMID:24798331; overexpression, systematic mutation set, abrogates toxicity PMID:27693355
- CYC1 (cytochrome c isoform 1): null, large-scale survey, strong phenotype PMID:15886332
- MDL1 (ATP-binding cassette permease MDL1): overexpression, systematic mutation set, abrogates toxicity PMID:27693355
- YJL206C (uncharacterized protein): overexpression, systematic mutation set, abrogates toxicity PMID:27693355
- PHO84 (phosphate transporter PHO84): null, classical genetics, slight increase in resistance relative to wild type PMID:12923174
- FRE1 (ferric/cupric-chelate reductase): null, large-scale survey, strong phenotype PMID:15886332
- ENB1 (Enb1p): null, large-scale survey, strong phenotype PMID:15886332
- LCL3 (Lcl3p): overexpression, systematic mutation set, abrogates toxicity PMID:27693355
- CCC1 (Ccc1p): null, classical genetics PMID:24798331
- YCR102C (uncharacterized protein): null, large-scale survey, strong phenotype PMID:15886332
- CHO2 (phosphatidylethanolamine N-methyltransferase): overexpression, systematic mutation set, abrogates toxicity PMID:27693355
- YSA1 (ADP-ribose diphosphatase): null, classical genetics, 30-40% survival after 26 hr exposure vs 10% in wildtype cells; increased growth in growth assays PMID:19251690

Phenotype: metal resistance: increased (copper(II) sulfate)
Parent terms: is a metal resistance: increased
